cell surface receptor signaling pathway via STAT
Danio rerio, Gene Ontology annotations

An intracellular signal transduction process in which STAT proteins (Signal Transducers and Activators of Transcription) convey a signal to trigger a change in the activity or state of a cell. The STAT cascade begins with receptor activation followed by activation of STAT proteins by kinases. It proceeds through STA dimerization and subsequent nuclear translocation of STAT proteins, and ends with regulation of target gene expression by STAT proteins.

Identifier: GO:0097696
Synonyms: kinase activated-STAT cascade; kinase-STAT cascade; receptor signaling pathway via STAT; STAT signalling pathway
Parent terms: is a cell surface receptor signaling pathway
Child terms with annotated genes: cell surface receptor signaling pathway via JAK-STAT (11)
Aspect: biological process
Evidence codes: IBA biological aspect of ancestor

Genes annotated directly (2):
- epoa (erythropoietin a): involved in, IBA
- epob (erythropoietin b): involved in, IBA

Further genes annotated to more specific terms (11):
- socs5b (suppressor of cytokine signaling 5b)
- cntf (ciliary neurotrophic factor)
- stat4 (signal transducer and activator of transcription 4)
- stat5a (signal transducer and activator of transcription 5a)
- tyk2 (tyrosine kinase 2)
- stat3 (signal transducer and activator of transcription 3 (acute-phase response factor))
- jak3 (Janus kinase 3 (a protein tyrosine kinase, leukocyte))
- stat1b (signal transducer and activator of transcription 1b)
- clcf1 (cardiotrophin like cytokine factor 1)
- stat2 (signal transducer and activator of transcription 2)
- jak1 (Janus kinase 1)
